# ZNF682 (zinc finger protein 682)

Organism: Homo sapiens
Source: ChEA3 tissue library, cervix
Content: genes co-expressed with the factor in samples of this tissue

Co-expressed genes (300):
AC113404.1, AC079807.3, RP3-477M7.5, ENPP4, YWHAZP3, CTD-2561J22.2, RPS3AP29, RPS15AP16, ARL6IP1P1, RPL7P18, AC009414.1, RPS27P23, CTD-2184D3.1, AC079922.2, CTD-2158P22.1, NPM1P48, PPIAP32, SNX31, RP11-343B5.1, AC011933.2, RP11-112N19.2, CRYBA1, ENO1P1, RP11-407P2.1, RPL17P20,
HNRNPKP4, RPL6P7, AP000936.1, RPL23AP3, RPL7P52, RP11-617J18.1, AC006461.2, PDCL2, CBX1P1, HMGB1P37, RP11-81H14.3, ART3, RP11-14K2.1, TYR, C8orf89, SYT6, NBPF17P, UBE2D3P2, AC073465.3, RPS27P14, EEF1A1P31, ARHGDIG, MYL6P3, RPL17P49, RP11-58K22.2,
RPL10P14, RP11-763B22.11, NDUFA5P2, RPS15AP3, LRRC74A, EEF1A1P24, UBBP3, FABP5P1, RP11-445N18.3, RPL23AP93, NIPA2P4, TRGV6, RP3-369A17.6, RP13-235E23.1, APOOP5, RPL5P25, CCT8P1, MYL12BP2, LAMTOR3P2, GS1-309P15.4, C19orf84, ANKRD20A4P, FGF9, KRT8P44, FCER2,
MOGAT1, AC004938.5, RPL31P12, AC138645.1, CTC-359D24.3, PPIAP16, MAP1LC3C, MGAT4EP, BOLL, HSPA8P18, SEC63P1, RP11-30K9.1, RPS3AP25, HSP90AB3P, KCNE1, SNRPGP15, FCRLA, RP1-99E18.2, IGLC7, RPL7P20, RP11-170M17.2, IGHVII-28-2, C1orf210, CTD-2186M15.1, RIPK3,
RPS23P7, RPL35P1, RP11-477G18.1, SLC30A4, TNRC18P1, RPL34P23, PTPRCAP, SERPIND1, USP26, HNF4G, YBX1P10, RP11-51O6.1, AC009963.5, RP11-10D7.5, AC009487.6, STAP1, DLL1, PMCHL1, MMP7, DNAJC19P9, CXCL13, AC022182.2, RPS12P2, ACRV1, SIGLEC8,
GDPD2, SPMIP4, RPL21P67, RPL7AP73, MS4A14, NKAPL, LECT2, XCR1, RP11-500M8.6, USP29, RPL21P104, RPL5P24, PPP1R36, AKAP7, GKN2, ARHGAP22, TIGAR, RPS3AP39, FLT3, PCDHGA5, DCPH1, ANKDD1B, RP11-456P18.2, NPM1P50, TTC9,
RPL17P43, MREG, MTND4P15, ZNF350, MUCL1, FAM114A2, CMTM7, RP11-18B3.2, RP11-277B15.1, RPL3P1, C2CD4A, RPSAP9, RP11-190G13.4, LCK, PEX3, CLEC1B, CCL20, ADA, CD274, LIPN, ZNF177, TCEAL8, CHI3L1, LACC1, AC092155.1,
RPL21P18, TXNDC9, ACOD1, TNNI2, RP11-428G5.7, CCR7, CXorf65, ABHD13, RP11-480N24.4, RPL7P7, RP11-435F17.1, RP11-267J23.1, AREG, ZNF90P3, RPL12P15, STAM2, KBTBD8, RPS27P29, CASP5, FILIP1L, ZNF615, SPRYD7, CD200, CTD-2090I13.3, DNAH10OS,
MMP9, AF165138.7, ZNF329, CD40, RP11-336N8.3, AC002075.4, ADAM28, TNFAIP8, CLC, CCL3, SYK, RP11-332O19.2, ATF2, EEF1AKMT1, RNF138, TLR8, RPL17P50, CTD-3092A11.3, RPL7P13, TPM4P1, TVP23A, ARL5B, RP11-179A10.2, PDCD1LG2, CA2,
BEND2, ANKUB1, RPS3AP44, DRC12, CWF19L2, S100B, OR4F13P, MARCHF3, TNF, EREG, IL7R, ZNF624, AC144530.1, PRDM14, TRBC2, PRXL2C, DAPP1, AC005251.3, GCH1, VMO1, SLAMF1, HSD11B1, RPS3AP12, MTRES1, TMEM163,
TRGC1, SEC23B, SLC15A4, AC096649.1, DNAJC3, RP11-254B13.4, FASTKD2, ZNF799, RP11-708L7.7, IAPP, KLF6, MSC, IRF5, CD80, NFKB1, MOB1B, CHIC2, RPL12P17, CLDND1, RP2, CCL4, PPIL4, FAM135A, ZNF616, CEP15,
ARL13B, BANK1, RP1-217P22.2, CENPC, DSE, RAC2, CEP85L, INHBA, IL19, ABRACL, ZNF93, KLHL28, CTD-2547L16.3, STX11, PSTPIP2, IGDCC3, LIPG, SNRPB2, SCP2, RP13-16H11.9, ENPP5, RCSD1, KMO, RP11-100N21.1, MS4A7
